# coreceptor activity involved in Wnt signaling pathway (GO:0071936)

Organism: Homo sapiens
Source: miEAA, GO Annotations indirect mature

microRNAs (39):
hsa-miR-95-5p, hsa-miR-92a-3p, hsa-miR-3646, hsa-miR-3124-3p, hsa-miR-21-5p, hsa-miR-29c-3p, hsa-miR-335-5p, hsa-miR-126-3p, hsa-miR-628-3p, hsa-miR-5011-5p, hsa-miR-26a-5p, hsa-miR-8485, hsa-miR-7-5p, hsa-miR-190a-3p, hsa-miR-7158-5p, hsa-miR-580-5p, hsa-miR-5688, hsa-miR-6833-3p, hsa-miR-130b-5p, hsa-miR-183-5p, hsa-miR-29b-3p, hsa-miR-514a-3p, hsa-miR-23a-3p, hsa-miR-221-3p, hsa-miR-8064,
hsa-miR-940, hsa-miR-5092, hsa-miR-202-3p, hsa-miR-375-3p, hsa-miR-6873-3p, hsa-miR-4753-3p, hsa-miR-410-3p, hsa-miR-514b-3p, hsa-miR-4768-5p, hsa-miR-6844, hsa-miR-1277-5p, hsa-miR-1252-3p, hsa-miR-495-3p, hsa-miR-5571-5p
